cellular response to strigolactone
Arabidopsis thaliana, Gene Ontology annotations

Any process that results in a change in state or activity of a cell (in terms of movement, secretion, enzyme production, gene expression, etc.) as a result of a strigolactone stimulus.

Identifier: GO:1902348
Parent terms: is a cellular response to lipid; is a cellular response to oxygen-containing compound; is a response to strigolactone
Aspect: biological process
Evidence codes: IEP expression pattern

Genes annotated directly (1):
- AT3G03990 (alpha/beta-Hydrolases superfamily protein): acts upstream of or within, IEP PMID:24610723
